Organism: Homo sapiens
Source: Enrichr library PFOCR Pathways 2023
Set type: genes read from a pathway figure of a published paper
Resource: https://pfocr.wikipathways.org/

Genes (9):
- JAK2 (Janus kinase 2)
- NOX5 (NADPH oxidase 5)
- PDK1 (pyruvate dehydrogenase kinase 1)
- STAT3 (signal transducer and activator of transcription 3)
- NOX1 (NADPH oxidase 1)
- MMP2 (matrix metallopeptidase 2)
- IL4R (interleukin 4 receptor)
- PPARA (peroxisome proliferator activated receptor alpha)
- NOX4 (NADPH oxidase 4)

Gene list: PMC5463201 F3
Study: PMC5463201
